# osmosensor activity

Organism: Arabidopsis thaliana
Source: Gene Ontology annotations
Aspect: molecular function
Evidence codes: IBA biological aspect of ancestor; IDA direct assay; IMP mutant phenotype

Sensing extracellular osmolarity to initiate a change in cell activity, and spanning the membrane of the cell.

Genes annotated directly (2):
- LEA4-5 (Late Embryogenesis Abundant 4-5): enables, IDA PMID:34521831; IBA
- HK1 (histidine kinase 1): enables, IMP PMID:10488240

Identifier: GO:0005034
Parent terms: is a transmembrane signaling receptor activity; is a molecular sensor activity
